Compound: H+
Species: Homo sapiens
Database: DGIdb

Targets (13):
- ASIC1 (acid sensing ion channel subunit 1): activator; GuideToPharmacology
- ASIC2 (acid sensing ion channel subunit 2): activator; GuideToPharmacology
- ASIC3 (acid sensing ion channel subunit 3): activator; GuideToPharmacology
- GLRA1 (glycine receptor alpha 1): modulator; GuideToPharmacology
- KCNJ14 (potassium inwardly rectifying channel subfamily J member 14): inhibitor; GuideToPharmacology
- KCNJ4 (potassium inwardly rectifying channel subfamily J member 4): inhibitor; GuideToPharmacology
- TRPC6 (transient receptor potential cation channel subfamily C member 6): blocker; GuideToPharmacology
- TRPM2 (transient receptor potential cation channel subfamily M member 2): blocker; GuideToPharmacology
- TRPM5 (transient receptor potential cation channel subfamily M member 5): blocker; GuideToPharmacology
- TRPM6 (transient receptor potential cation channel subfamily M member 6): activator; GuideToPharmacology
- TRPM7 (transient receptor potential cation channel subfamily M member 7): activator; GuideToPharmacology
- TRPV1 (transient receptor potential cation channel subfamily V member 1): activator; GuideToPharmacology
- ZACN (zinc activated ion channel): agonist; GuideToPharmacology
